# positive regulation of leukocyte differentiation

Organism: Mus musculus
Source: Gene Ontology annotations
Aspect: biological process
Evidence codes: IEA electronic annotation

Any process that activates or increases the frequency, rate or extent of leukocyte differentiation.

Genes annotated directly (1):
- Il23a (interleukin 23, alpha subunit p19): involved in, IEA

Further genes annotated to more specific terms (219):
4930438A08Rik Acin1 Actb Actl6a Actl6b Ada Adam8 Ager Ambra1 Anxa1 Ap3b1 Ap3d1 Arid1a Arid2 Asxl2 Atp11c Axl Bad Bcl6 Brd2 Brd4 Brd7 Btn2a2 Ca2 Calca
Carmil2 Casp8 Cbfb Ccl19 Ccl3 Ccl5 Ccl9 Ccr1 Ccr1l1 Ccr2 Ccr7 Cd101 Cd1d1 Cd27 Cd4 Cd40lg Cd46 Cd74 Cd83 Coro1c Creb1 Csf1 Csf1r Ctnnbip1 Cyld
Dcstamp Ddrgk1 Dlk1 Dusp10 Eeig1 Egr3 Ep300 Evi2b Fadd Fes Flt3l Fos Foxo3 Foxp3 Gas6 Gata3 Gfi1b Gimap3 Gimap5 Gli3 Gnas Gpr65 Gpr68 Gsk3b H2-Aa
H2-DMa Hax1 Hcls1 Hlx Hmgb1 Hsf1 Hsp90aa1 Id2 Ifng Ihh Ikzf1 Il10 Il12a Il12b Il15 Il15ra Il17a Il18 Il1rl2 Il2 Il20 Il21 Il2ra Il2rg Il3
Il34 Il36b Il4 Il4i1 Il4ra Il5 Il6 Il7 Il7r Inpp5d Irf1 Itgam Itpkb Jun Kat5 Kitl Klf10 Klhl25 Lao1 Lck Lef1 Lgals9 Lif Malt1 Mdk
Mir223 Mir326 Mmp14 Nckap1l Nedd9 Nfkbid Nfkbiz Ninj1 Nkap Nlrp3 Notch2 Ocstamp Opa1 Pbrm1 Pcid2 Pck1 Phf10 Pik3r6 Pla2g3 Pnp Pou4f1 Pou4f2 Ppargc1b Ppp2r3c Ppp3ca
Prdm1 Prkca Prkcz Prkdc Ptprc Rab44 Rag1 Rara Rasgrp1 Rb1 Rhoa Rhoh Ripk1 Ripk2 Ror2 Rptor Runx1 Runx3 Sart1 Sash3 Shb Shh Skint1 Slc9b2 Smarca2
Smarca4 Smarcb1 Smarcc1 Smarcc2 Smarcd1 Smarcd2 Smarcd3 Smarce1 Socs1 Socs5 Sox12 Sox13 Sox4 Spi1 Stat5a Stat5b Syk Tesc Tespa1 Tgfb1 Tgfbr2 Tm4sf19 Tmem64 Tnf Tnfrsf11a
Tnfsf11 Tnfsf4 Tnfsf9 Tox Traf6 Trem2 Trib1 Tyrobp Vnn1 Vsir Xbp1 Xrcc6 Zap70 Zbtb1 Zbtb46 Zbtb7b Zfp36l1 Zfp609 Zmiz1

Identifier: GO:1902107
Synonyms: positive regulation of immune cell differentiation; positive regulation of leucocyte differentiation; up regulation of immune cell differentiation; up regulation of leucocyte differentiation; up regulation of leukocyte differentiation; up-regulation of immune cell differentiation
Parent terms: is a regulation of leukocyte differentiation; is a positive regulation of hemopoiesis
Regulates: positively regulates leukocyte differentiation
Child terms with annotated genes: positive regulation of myeloid leukocyte differentiation (79); positive regulation of lymphocyte differentiation (144); positive regulation of dendritic cell differentiation (4)
